phagophore
Danio rerio, Gene Ontology annotations

A disk-like structure that expands, rounds up into a cup-shaped structure, and eventually closes around its cargo (for example cytoplasmic components) to become an autophagosome or Cvt vesicle.

Identifier: GO:0061908
Parent terms: is a cellular anatomical structure; part of cytoplasm
Aspect: cellular component
Evidence codes: IBA biological aspect of ancestor

Genes annotated directly (1):
- atg5 (ATG5 autophagy related 5 homolog (S. cerevisiae)): is active in, IBA
